lethal WBPhenotype:0000062
Caenorhabditis elegans, WormEnrichr library Phenotypes WormBase 2018

Set type: genes associated with a phenotype

Genes (2191):
axl-1, ZK1248.4, ced-10, swp-1, C50F4.6, C10F3.12, gfm-1, let-390, let-505, rpn-8, C35A5.12, nhr-134, 21ur-10411, hlh-6, mfsd-13.2, nuo-5, let-60, air-1, tph-1, R107.5, ints-6, nhr-67, rab-7, grdn-1, drsh-1,
F19B6.1, rbx-1, let-504, 21ur-14981, ceh-28, K07C11.7, K01A2.4, gtl-2, Y53C12B.1, kal-1, div-1, dyci-1, ceh-22, let-293, ept-1, adr-2, mep-1, snt-1, lipl-7, nhr-85, ippk-1, oops-1, ubc-9, K07G5.5, aps-2,
exoc-7, fog-1, sec-31, rab-11.1, ZK218.8, bus-24, imp-2, cul-1, emb-4, unc-112, mett-10, F42H10.13, atf-7, let-464, mrpl-11, C04D8.5, chs-2, hsf-1, ruvb-1, epi-1, F12F6.20, let-19, nstp-3, wac-1.2, gcc-2,
ndc-80, fos-1, mrpl-47, sem-4, spat-3, skn-1, gtf-2H2C, tbb-1, goa-1, wapl-1, linc-159, dld-1, tyms-1, let-2, R107.9, epn-1, spt-16, attf-3, unc-27, sqv-5, cup-2, D1069.3, cdk-4, F59B2.18, ahcy-1,
sox-2, ptr-6, F13H6.10, unc-104, T22C1.8, tmem-131, col-48, K06A1.2, ran-2, ulp-4, rev-1, znf-236, R11G1.10, 21ur-10699, ets-4, perm-5, gei-13, trd-1, nhr-25, kle-2, tsen-34, lsm-6, Y51H4A.18, nhr-91, R05D3.8,
sfa-1, ZK688.5, him-18, ngp-1, F59B2.12, nprl-2, iars-1, vha-1, xrn-1, cyk-3, lgc-36, K02F3.12, hrg-4, ubxn-2, gpr-2, dylt-2, let-296, F22B3.5, skr-2, wdr-60, mua-3, pat-9, sre-19, F27E5.3, fli-1,
sptl-1, csn-5, R53.5, rab-18, tsp-21, 21ur-1387, apa-2, his-7, vps-72, clk-2, npp-13, mrps-18B, cpl-1, nas-6, sas-6, R05D3.12, uri-1, mog-7, hsp-1, csn-4, nkb-1, chk-1, arp-1, R107.11, chtb-1,
arx-7, T08G5.19, pig-1, sma-4, kin-20, rskn-2, unc-11, prel-1, H06A10.t1, F59G1.11, F14D2.11, hpo-18, slr-2, K06A1.7, F54C9.12, unc-98, D1009.t2, ints-3, icd-2, cdk-2, C05G5.7, pir-1, exoc-8, pdi-2, lcmt-1,
21ur-14649, ift-20, spe-47, lex-1, dnj-4, cyk-4, sphk-1, inf-1, rike-1, wts-1, mat-1, mig-32, let-47, par-5, chst-1, icln-1, rgr-1, ddx-17, pph-6, acl-2, rpia-1, R11G1.2, mlc-7, mrg-1, mtrr-1,
ttn-1, mog-5, spon-1, F58G1.7, mig-14, copb-2, npp-9, cnt-2, slmp-1, mdt-26, lpin-1, ccct-1, F26A3.5, tbce-1, mop-25.2, F25D1.11, W03F8.4, jmjd-4, phy-4, nhr-66, nduv-2, pat-2, ell-1, vha-15, rga-2,
abu-14, ggtb-1, brc-2, acly-1, crls-1, mau-1, R166.9, nhr-23, ptr-1, F22H10.3, F26A3.11, pat-12, acr-9, D1054.3, tag-325, lsy-22, dnj-15, Y1A5A.1, C11D2.4, B0250.7, mel-46, 21ur-8512, srp-6, E01B7.2, hmg-3,
cpr-1, hgrs-1, set-1, somi-1, lmn-1, inpp-5K, seip-1, C35C5.10, lim-7, F10D11.6, K08H10.6, cct-4, ran-1, T01C3.2, Y57A10A.31, acl-8, Y79H2A.3, R07H5.9, imb-2, eat-2, unc-85, lpd-8, let-48, nmat-2, bus-8,
F15A2.10, mau-7, dgk-5, lpr-1, orc-5, C15F1.8, C03D6.1, cpb-1, str-199, F13B12.2, pis-1, rfk-1, C35E7.10, lipl-8, let-204, rpb-11, F48A9.4, arf-6, mrpl-10, algn-6, cars-1, nhr-8, col-36, 21ur-4020, T10E9.14,
21ur-5149, fah-1, tram-1, let-202, gen-1, F32H2.6, mir-259, sec-10, spe-57, hsr-9, npp-8, ceh-27, let-522, pax-1, gpb-1, Y105E8A.20, sem-5, let-376, F48C1.3, unc-59, let-353, R13.9, F47B10.10, eas-1, lin-26,
din-1, gss-1, nsy-1, arp-11, let-756, copa-1, top-3A, nath-10, hsp-90, capg-2, C43F9.5, mlt-3, let-292, figl-1, tufm-1, ccb-1, tfbm-1, Y45G12C.13, unc-120, let-656, tbg-1, syd-9, let-533, mjl-1, K09C6.8,
exos-3, sta-1, pst-1, nars-1, lec-5, C52E12.t3, fbxa-76, mec-7, chp-1, H41C03.2, gon-1, rplp-0, tbx-35, csr-1, K12C11.1, 21ur-14332, erh-2, rrn-4.2, cts-1, spn-4, 21ur-5661, ceh-45, iff-1, sly-1, cosa-1,
vps-33.1, mdt-31, let-206, tufm-2, rnp-4, let-146, mrpl-22, B0464.9, R02F2.7, ran-4, plc-4, rpn-1, dnj-29, tra-3, C45B2.10, mrpl-23, set-4, let-302, coa-1, col-185, rib-1, ceh-37, acl-9, tat-4, K05C4.2,
21ur-9277, mks-2, F21D9.4, cup-15, mars-1, M04B2.4, lars-2, rabs-5, R144.11, pqm-1, wdr-5.1, dhs-16, JC8.16, nuo-6, nbet-1, algn-8, oaz-1, bec-1, tsp-18, pssy-2, T09A5.15, 21ur-2132, F13C5.2, 21ur-12364, mdt-18,
ceh-34, rad-50, 21ur-11608, nsf-1, pole-2, hda-11, 21ur-12335, pha-1, ima-2, ncx-1, sec-5, tmem-138, lonp-1, ZK1248.20, W05E10.10, asb-2, Y59E9AL.4, puf-9, hut-1, C52E12.8, 21ur-7288, F55C12.11, srh-159, ltah-1.1, fust-1,
C18B12.4, samp-1, clec-178, C32D5.12, ric-7, let-46, rege-1, 21ur-12911, dmd-4, spl-1, lin-40, let-611, let-91, fbf-2, epg-3, his-65, E02D9.1, sec-23, lin-66, math-33, acl-6, unc-87, dnj-26, mab-19, mig-6,
rab-6.2, ari-1.1, ulp-2, M01G5.9, let-205, vps-33.2, cyk-1, spat-1, hipr-1, rpn-11, K07H8.9, C50F4.16, ocrl-1, sid-3, fars-1, ego-1, piga-1, dre-1, cct-7, utx-1, taf-1, rmh-2, nspd-7, F59B2.16, 21ur-7379,
src-1, F25D1.9, F59B2.11, fath-1, unc-15, hcp-3, F54F2.9, let-607, ify-1, cox-11, gld-3, pat-10, klc-2, ama-2, tsr-1, clh-5, let-295, elt-2, let-546, Y82E9BR.18, F57H12.10, drag-1, pkc-2, pitr-1, atx-2,
let-765, lev-11, tbc-7, let-207, sec-24.1, mrpl-54, coq-1, tba-2, srp-5, F53G2.12, 21ur-12271, Y19D2B.1, Y68A4A.5, srh-174, tax-4, npr-5, Y48A6C.2, F15A2.8, tra-1, paa-1, 21ur-15245, 21ur-8754, ave-1, acy-1, K03A11.8,
K07E3.9, exos-2, eef-1G, pri-1, let-61, ift-81, ptr-4, F52D10.4, elt-6, pax-3, let-73, gad-3, rib-2, Y47G6A.19, zfh-2, asp-1, F59G1.10, rrn-3.1, mcd-1, let-549, ape-1, rap-1, tut-2, F22B3.13, rpt-6,
syx-3, snpc-3.4, ceh-86, let-438, C27C12.9, zim-2, gogo-1, xpd-1, mdf-1, F01G10.9, mel-11, cpr-3, mdt-22, cox-19, arl-8, hmg-4, zmp-2, ham-3, tag-234, rpl-10a, ddb-1, K09E4.1, let-357, hlh-14, syp-3,
ral-1, dpsm-1, AC3.14, gtf-2H3, hmgr-1, daf-31, unc-75, map-2, letm-1, F54D5.5, mup-2, orc-3, pyr-1, rsp-3, Y17G7B.18, tofu-7, T09B4.22, 21ur-13413, col-151, DH11.5, aars-2, polq-1, C10F3.9, hbl-1, ppfr-1,
cdap-2, zfp-1, knl-2, K12H4.10, gei-17, npp-2, lin-41, Y57G11C.31, gck-3, F25D1.10, nhr-192, F48E8.3, T05H10.1, ncbp-2, daf-4, let-112, ccm-3, ben-1, dss-1, gtap-1, hmg-5, F37A4.6, B0336.7, 21ur-13894, glf-1,
cbp-3, aha-1, let-453, sdz-30, rfc-1, ndub-7, irx-1, tol-1, bcl-11, sec-24.2, F42H10.16, acs-1, T07F12.4, asb-1, unc-73, 21ur-8348, lin-12, mdt-10, Y51H7C.7, atg-7, snb-1, try-15, F59G1.14, F38E1.3, rad-54.L,
let-618, nuaf-1, pgs-1, pmt-1, nola-3, gldi-1, daf-11, ucr-2.1, vha-2, unc-54, Y39C12A.10, W09G12.3, Y50D4A.4, exos-4.2, his-35, let-106, F35H10.6, riok-2, mud-1, mrps-22, rbmx-2, C03A3.3, H06A10.1, Y105E8A.2, mnat-1,
Y55F3AM.21, Y42H9AR.4, ife-1, let-548, pcaf-1, sap-49, T26A8.4, ceh-24, rict-1, R186.3, adk-1, srxa-10, fdx-2, F39H2.3, rfp-1, eaf-1, mag-1, F20H11.4, C25H3.7, eel-1, elt-1, ekl-1, F22B3.10, let-367, K01G5.10,
mrps-17, T28F2.t1, pac-1, pnk-1, vpr-1, pas-4, 21ur-9905, clsp-1, mtm-9, C37E2.7, vha-5, clec-217, sptf-1, egl-27, dcap-1, R11G1.9, vab-2, unc-44, spdl-1, chn-1, par-1, spig-3, F59G1.12, ZK1248.11, dhc-1,
glrx-3, pha-4, T09B4.2, let-572, ptr-16, R05G6.18, F42H10.3, stl-1, B0395.3, fezf-1, sbp-1, suds-3, nhl-1, rrf-3, npp-6, rab-1, ZK1127.4, madd-3, agef-1, mdmh-35, mesp-1, sorf-2, F25D1.3, eol-1, rsl-24D1,
cct-1, mel-28, dbr-1, cyc-2.2, C34H3.9, nubp-1, sec-8, snu-23, mau-4, cyp-42A1, R07H5.12, Y39G10AL.1, tln-1, guk-1, F15D4.4, pgl-1, Y38F2AR.17, icd-1, jhdm-1, wnk-1, cep-1, 21ur-12537, F23H11.5, inx-14, abtm-1,
kcc-3, alg-1, 21ur-8405, ccf-1, pmt-2, chkr-2, spg-7, nfs-1, vha-3, let-71, srpa-68, F42A8.1, slc-25A37, Y69E1A.3, gsa-1, tsp-15, lin-1, col-150, C15A11.2, btbz-2, W02D9.2, T09B4.15, sec-16A.1, dhs-4, ipgm-1,
nas-7, mtr-4, ant-1.3, efr-3, let-92, mca-3, gfat-2, Y67D2.10, bicd-1, T09A5.5, F42H10.15, C48B6.2, nud-1, mrt-1, ain-2, ceh-6, F32D8.4, apb-1, mys-1, trr-1, 21ur-4564, aptf-1, let-52, cye-1, arl-1,
C27H5.2, tmed-4, lrr-1, stip-1, jun-1, R05D11.9, M01G5.1, 21ur-4971, C28A5.t2, ceh-43, F26A3.4, nhr-97, smk-1, thoc-2, ceh-87, B0250.3, akap-17A, 21ur-8828, cox-5B, rbm-42, F52B11.2, sax-1, let-253, let-203, sec-12,
nprt-1, rnf-113, cdk-9, nssp-84, 21ur-12110, gpc-2, pros-1, H41C03.3, sco-1, cogc-1, ssb-1, rab-5, gsr-1, aatf-1, 21ur-12482, C10F3.11, M01G5.8, F54H5.3, mnp-1, wrb-1, let-783, ceh-16, cap-2, dsbn-1, rsks-1,
stdh-2, JC8.15, K07C11.14, 21ur-8482, tag-115, lin-38, nhr-30, F10D7.5, ntl-2.1, ceh-51, slcf-1, rpoa-2, prx-3, scc-2, let-440, vps-26, C50F4.12, phb-1, C13G5.2, tag-51, lin-35, dnj-8, tmem-184, ceh-38, ZK632.2,
ikke-1, col-74, tct-1, C25D7.10, tmed-10, dph-1, cdl-1, mppa-1, xpo-2, cdt-1, cutl-16, F31C3.15, szy-2, gsp-1, apc-11, zim-1, R107.2, mrpl-19, ash-2, xpa-1, let-356, hst-1, crt-1, F37F2.2, cogc-6,
fkh-7, vab-15, pat-6, let-582, fem-3, ints-1, atl-1, lat-1, mlt-7, 21ur-14084, C06A5.3, vps-39, 21ur-7689, Y54F10AR.1, Y43C5A.2, R07H5.13, mir-50, let-56, C04D8.4, mrpl-17, fau-1, tmem-120, F10E9.7, apg-1, eif-2alpha,
mfap-1, ced-9, air-2, F18H3.6, pab-2, gon-14, ptc-3, gbf-1, unc-32, R166.8, pbo-1, let-767, ttr-51, C50H2.13, Y116A8C.9, F15A2.12, cdc-48.3, ketn-1, rmd-3, Y105C5A.24, ncs-2, rab-10, glb-6, let-68, C09D4.4,
sart-3, pod-2, C27H5.12, ire-1, vha-4, T26F2.1, praf-3, gtf-2H4, wdr-12, sld-2, Y82E9BR.28, D2007.2, ehbp-1, D1046.2, sna-2, H06I04.5, snap-1, pbs-1, let-59, mdt-4, par-6, grl-17, let-352, rae-1, K01G5.12,
mdt-30, end-1, prx-5, wrm-1, srd-34, uaf-2, cogc-8, arch-1, mrpl-18, F18H3.1, hrpa-1, srpa-72, cpr-6, ddx-15, F29G9.13, lsy-13, ref-2, alh-1, let-45, F42G8.8, let-381, fasn-1, gpr-1, ctnb-1, T22F3.t1,
let-983, sop-3, pptr-2, hars-1, eco-1, swsn-7, srh-162, cct-6, cct-3, F54C4.7, pap-1, pigm-1, pun-1, csn-1, cebp-2, ttll-12, riok-1, chin-1, pbs-7, B0280.9, K07C11.12, Y5F2A.4, ula-1, rpt-4, F42H10.2,
lsl-1, cct-2, ZK218.23, unc-1, tmem-24, ZK262.8, spe-45, tbc-2, ifg-1, F59G1.4, unc-26, cpar-1, ifet-1, trpp-11, kel-10, mlt-4, wee-1.3, tbb-2, syf-1, 21ur-5251, Y37H9A.1, R13H8.4, pfk-1.1, C40C9.16, 21ur-12960,
mig-39, let-394, nlp-40, Y82E9BR.29, wdr-62, cdc-25.2, Y43F8B.19, lgg-1, let-573, exc-5, rpl-22, Y38F2AR.16, dpy-22, C25A1.16, ctr-9, unc-70, ogdh-1, let-63, ptc-1, htp-3, sir-2.4, csk-1, mppb-1, exc-4, xpo-7,
jmjc-1, F13H6.13, F25D1.5, clpp-1, sec-15, R11G1.8, noca-1, met-2, ndk-1, let-510, alkb-8, hlh-4, saeg-2, cul-4, mom-2, hsd-3, sams-1, F53F4.25, F55F10.1, M01G5.10, par-3, let-361, ddx-46, phf-15, emb-5,
T26F2.2, csn-2, 21ur-15040, F28C6.8, act-2, lim-6, C02B8.11, fbxl-2, sls-2.1, 21ur-5252, mtcl-1, let-580, nas-37, T05F1.9, rol-3, let-651, act-5, H06A10.3, vab-23, ZK1248.19, let-291, Y73F8A.1159, denn-4, C46A5.1, zoo-1,
C14A4.13, dnj-18, nol-6, pygl-1, his-41, acy-2, apx-1, let-360, hsp-6, 21ur-2905, M176.15, srj-33, larp-1, ZK1225.12, plc-3, egl-38, M01G5.7, nhr-63, pygo-1, H12I13.1, nobh-1, gon-2, F22H10.2, ufd-1, spe-5,
21ur-2842, fbn-1, dnj-17, lin-48, let-359, C33G3.4, isw-1, iff-2, T07C12.2, zip-6, T07C12.4, R148.3, rps-8, dnj-21, rbm-22, C40C9.15, znf-706, lir-1, nck-1, 21ur-7788, dhcr-7, K07C11.8, sec-6, K07C11.11, lem-4,
osm-11, san-1, yars-1, lin-59, rpl-32, unc-6, exos-9, dsb-1, ssl-1, D2096.6, nekl-2, egl-44, let-49, pifk-1A, snpc-4, act-3, cpr-9, vgln-1, W04D2.4, Y41C4A.9, kbp-4, kbp-2, mtm-5, B0393.10, sre-17,
nsy-7, taf-5, npp-21, vps-35, sec-61.B, pfd-6, clh-2, ptpn-22, coq-6, ubc-3, chk-2, snf-6, mcm-4, F55C12.9, old-2, C36H8.1, chl-1, lsy-2, olrn-1, pid-3, kin-2, C10F3.14, rnp-6, gmn-1, nuo-2,
vps-22, dyrb-1, sqv-8, swd-2.2, C05D2.11, cfim-1, copd-1, vav-1, F40G12.10, mrps-14, pat-4, C35A5.13, acy-4, R07H5.14, clp-10, F32G8.2, exos-4.1, rrsr-1, cdt-2, ZK546.2, ceh-21, rpn-3, K03B4.1, 21ur-14050, let-984,
alg-2, cha-1, hmit-1.3, sqt-3, ttr-45, garr-1, Y59E9AL.36, let-981, Y71G12B.36, yju-2, egl-30, cfp-1, tlk-1, bris-1, spe-49, srx-12, cacn-1, mter-4, metl-17, C11D2.7, nac-2, eat-16, myo-3, efsc-1, F59B2.17,
atg-16.2, ncx-2, gfrp-1, kars-1, ZC328.7, E02H1.5, car-1, T01H3.3, etr-1, ags-3, F42H10.9, snu-13, malt-1, dpy-14, doxa-1, W05E10.9, ccep-97, slc-30A5, pisy-1, glp-4, 21ur-11083, ugt-58, tatn-1, scp-1, ehs-1,
cec-3, mps-2, ykt-6, Y55F3AM.11, sdz-1, Y95D11A.1, Y22D7AR.6, sna-1, R07B1.20, daf-2, subs-4, Y40C5A.4, sao-1, lin-4, F17C11.15, hlh-1, skr-17, 21ur-15061, M106.3, mma-1, tlf-1, timm-23, mcm-7, pas-6, asg-1,
T28D6.5, unc-33, bpl-1, prp-21, aps-1, ppm-1.A, pmk-1, plk-1, rsp-7, srh-155, R13A5.11, dnc-3, ercc-1, top-1, zen-4, pot-3, K07E3.2, spot-1, sup-17, ergi-3, Y54E10BL.1, ctbp-1, mct-6, rheb-1, dpy-23,
erm-1, gfi-2, use-1, let-371, F32B5.1, R04F11.2, srh-142, dyf-13, vps-36, pnpt-1, him-4, wago-5, F33D11.10, nduf-7, clhm-1, mtm-3, inx-12, hmr-1, gob-1, dpy-28, lido-16, JC8.7, gale-1, ZK686.2, arx-4,
rpb-5, 21ur-15423, tag-294, vps-18, polg-1, zim-3, C27F2.10, dpy-27, C44H4.6, fan-1, oig-4, F16B12.6, F47B7.2, 21ur-12205, gsp-2, asp-4, dnc-5, Y48A6C.6, ZC328.6, lev-10, swsn-2.2, sacy-1, dpy-20, fcp-1, scl-26,
popl-1, F37C12.14, Y39G10AR.9, vab-3, R11G1.7, syx-2, obr-4, mboa-1, gld-1, Y43C5A.3, swsn-4, prp-8, dmd-5, srz-47, pfs-2, rrn-1.1, F01G10.10, swt-5, pbs-4, T22H9.1, dpy-26, K02A2.9, wdr-5.3, imb-3, 21ur-1655,
daam-1, him-8, aph-2, let-290, 21ur-7910, clec-98, F55C12.16, clec-171, nhr-49, Y39C12A.2, tag-343, rpt-3, K07C11.10, R10D12.15, duo-1, dnj-24, 21ur-15611, daf-14, drh-3, pdhb-1, dnj-22, ero-1, T09B4.3, acn-1, R07H5.11,
egl-45, F13H6.24, let-72, C10F3.10, hmp-2, C06B8.t2, K06A4.13, F56C11.3, vha-11, Y82E9BR.1, let-979, txt-10, T19B10.2, pde-3, lsm-1, usp-5, pcn-1, pold-2, rsp-1, npp-5, T01H3.2, mab-25, kin-10, znf-622, eif-1,
sqst-5, cpsf-2, mat-3, let-369, adt-2, egg-3, syx-18, tmem-208, 21ur-2135, cyc-2.1, hecd-1, mdf-2, droe-4, T22F3.t4, nipi-3, npp-16, let-7, pbs-6, utp-14, 21ur-14436, aph-1, vps-54, K08D12.3, egc-3, clp-1,
fog-3, let-392, rig-3, frh-1, sma-5, unc-94, npax-3, cah-4, pitr-3, baf-1, ife-3, Y82E9BR.19, ost-1, mcp-1, sax-3, let-69, F25H2.16, vha-19, memi-2, let-526, smo-1, ztf-11, uba-1, K07F5.14, toca-2,
mup-4, nlr-1, byn-1, lin-28, tax-2, oct-1, svh-1, nhr-6, unc-119, eya-1, F25D1.7, T05G5.17, skr-1, C09G4.4, sre-16, R144.13, ama-1, F42H10.14, R13H8.5, acr-16, usp-39, T04A8.7, let-388, fbl-1, bus-12,
F48E3.2, ZC328.8, lin-53, prx-1, prp-6, egl-18, gplb-1, dars-1, enpl-1, ftt-2, ess-2, let-613, srh-202, sos-1, tpst-1, snx-1, nhr-140, rpl-17, vps-60, imb-1, best-1, B0564.2, crn-5, T07F8.4, elp-1,
tdc-1, C55A6.11, Y39G8C.6, nssp-7, sftb-2, bud-31, cdk-7, ptr-2, rnr-2, 21ur-3201, crn-3, C18E9.7, pxn-2, mxt-1, nhr-189, ZK1127.3, lars-1, tif-1A, ceh-36, pha-2, usp-50, ubc-1, xpo-1, R13H8.3, F10C1.1,
dnc-1, hil-4, apm-1, zyg-9, dnj-13, ncbp-1, lec-2, hmg-12, let-481, klp-18, ani-1, egl-43, nap-1, pas-3, F25D1.8, let-578, dpy-9, mel-26, cit-1.1, let-547, mvk-1, Y76G2A.2, hrg-13, egl-19, ubc-12,
21ur-4752, T23G5.7, mlt-9, eat-3, sep-1, atgl-1, rab-6.1, let-201, rml-4, T13F2.2, rpl-12, Y47D3A.21, tat-5, daf-16, dnj-3, T25B9.5, tmem-17, romo-1, nhr-31, ran-3, let-297, K12H4.5, C28A5.12, phb-2, dcr-1,
gld-2, sec-3, F26E4.7, C04D8.3, sup-6, act-1, dbd-2, rsp-8, mtm-1, F49E2.5, zyg-11, xbp-1, let-58, ent-2, kbp-1, elc-1, him-1, hnd-1, bcf-1, dnj-12, sams-5, nsun-1, let-982, lin-45, let-294,
xrn-2, spe-42, lag-1, sdz-24, ekl-6, rbpl-1, uaf-1, adsl-1, tba-4, ZC317.1, let-502, mtm-6, M28.13, let-327, del-3, F26E4.16, znf-593, C10F3.17, F42H10.12, 21ur-6860, fshr-1, osm-6, 21ur-12422, eif-4A3, nhr-22,
ZC404.15, F13H6.16, mek-2, gldi-8, klp-7, let-66, gdi-1, tbx-33, zeel-1, lgg-2, ilcr-2, H41C03.1, ZK546.5, vbh-1, ztf-23, unc-37, farl-11, gsox-1, chtl-1, M117.3, odd-2, cox-4, sluh-7, pwp-1, T28F2.1,
klu-2, cof-2, T09B4.18, ztf-13, grd-1, enu-3.1, 21ur-13306, tag-267, suco-1, mec-8, let-630, let-23, knl-3, ptr-10, wago-2, fzo-1, ostb-1, dyn-1, teg-4, gspd-1, mdt-19, 21ur-1853, cir-1, exp-2, repo-1,
rnr-1, nhr-80, aptf-2, rpl-8, let-421, prp-4, sds-22, sft-4, bath-43, nob-3, arle-14, let-383, gcn-1, sex-1, T23D8.3, F52C6.12, rbbp-5, tbc-17, cit-1.2, rmd-1, rpn-6.1, sas-4, thoc-1, sdha-1, dnj-10,
K09H9.7, mtg-1, F59B2.8, R06F6.8, syp-4, srsx-39, sup-9, pps-1, nep-25, let-314, prpf-4, gop-3, ekl-4, cuti-1, die-1, hal-2, ZK1248.21, rtfo-1, rba-1, tkt-1, wsp-1, F47B7.14, vps-28, vep-1, plc-1,
K07A12.5, rpt-5, Y110A7A.7, pry-1, gck-4, sig-7, let-70, dcn-1, gfl-1, pas-5, let-463, F22B3.7, hasp-1, oma-1, C10F3.13, lgg-3, sqr-1, gna-2, kpc-1, eat-18, let-303, acbp-3, T28F2.2, mrpl-40, hmp-1,
wve-1, tyr-1, F57B9.8, htz-1, nxf-1, atg-2, spd-2, let-67, cng-2, cec-5, cpz-2, R107.10, csnk-1, let-289, egal-1, vdac-1, orc-2, lin-29, let-754, unc-76, let-387, tir-1, sdc-2, pak-1, spd-3,
itr-1, Y38E10A.24, pigk-1, ubq-1, zif-1, rrn-2.1, F11A10.5, ntl-9, rpl-14, str-73, B0207.7, cks-1, pph-4.1, lin-5, W05E10.8, mau-8, hcp-6, let-351, F56C9.12, mau-6, dylt-3, Y82E9BR.17, icp-1, etc-1, mac-1,
cpf-1, 21ur-4781, dlc-1, swsn-1, W09C3.1, cdc-25.4, zip-8, pie-1, tbx-2, unc-17, ucr-1, F55C12.4, tres-1, dpy-21, cubn-1, ceh-32, szy-5, acaa-2, mab-10, glrx-5, sor-1, rbm-39, Y54E5A.2, nas-25, asp-3,
21ur-3472, cdc-5L, Y37E11AL.1, arx-2, vps-34, ldb-1, pcyt-1, rpb-3, cct-5, sptf-3, F44E2.7, ima-3, sre-18, pqbp-1.1, src-2, gcp-2.2, R186.8, asns-1, arx-5, rpl-39, glr-4, ceh-10, C04D8.2, ccep-290, Y49F6B.2,
unc-62, srj-35, cki-1, atp-5, K06A4.t1, F42H10.11, cdc-48.1, itx-1, F42A8.4, F23B12.7, F52C6.3, F59B2.14, mbd-2, gtl-1, dvc-1, madf-3, cogc-2, toc-1, lgmn-1, ztf-17, 21ur-13493, chd-7, fitm-2, mcm-6, pptr-1,
ceh-20, mog-4, asd-2, bus-8A, ndx-6, Y51H4A.19, let-571, C42C1.12, ccar-1, arf-5, sre-15, snap-29, Y54E2A.9, C32D5.8, cyp-29A2, cpsf-4, metl-13, ZK1128.3, piki-1, smap-1, K12H4.t1, famh-161, bcl-7, dro-1, bub-1,
gsk-3, rsr-2, ZK686.3, trpp-8, ntl-3, F42H10.6, orc-1, par-2, twk-18, gei-4, B0207.6, T08G5.7, cpf-2, F26E4.14, arx-3, sdhb-1, ego-2, rog-1, sma-8, capg-1, F59B2.9, cgt-3, rpl-34, T20B5.2, crb-1,
inx-13, cdc-37, cpg-4, pigo-1, sup-37, C32D5.18, ddx-27, abi-1, F56D1.1, 21ur-9557, unc-52, C17C3.24, let-391, iscu-1, D1054.17, let-372, mau-2, sec-62, lrpr-1, tofu-5, soap-1, clec-1, B0280.17, sma-3, hlh-16,
H06I04.3, hrg-7, snb-2, C52E12.t2, T28D6.6, C18A3.3, JC8.4, hira-1, hrpc-1, patr-1, Y43F8B.3, 21ur-15588, tag-322, ttll-11, mdt-8, smc-4, lact-9, scyl-1, clr-1, nit-1, F25H2.14, lin-42, dhfr-1, M18.6, col-35,
cdk-12, ndua-13, let-373, 21ur-6807, let-355, tomm-40, ceh-13, chc-1, tin-44, let-363, 21ur-1959, ttr-57, F45G2.8, K07E3.1, bli-4, lin-54, F13E6.2, uba-2, sec-61.A, C53H9.2, bcs-1, ZK1248.17, mev-1, ceh-88, ech-8,
set-16, let-208, T24H7.8, tre-3, tim-1, cor-1, unc-45, prp-31, 21ur-7269, nhr-150, mpk-1, pbs-3, W02D7.6, rack-1, lin-49, dve-1, ZK970.t1, lec-3, hcp-4, srbc-64, Y53F4B.5, pmk-2, dars-2, nhr-139, syx-5,
spin-4, let-64, let-976, cdc-6, mus-101, tfg-1, let-87, R11G1.1, pqn-70, ZK1248.15, hlh-8, vab-19, stim-1, degt-1, hel-1, C03A7.2
